Organism: Gallus gallus
Source: Gene Ontology annotations
Aspect: biological process
Evidence codes: IEA electronic annotation

Genes annotated directly (1):
- TWIST1 (twist family bHLH transcription factor 1): involved in, IEA

GO term: positive regulation of endocardial cushion to mesenchymal transition involved in heart valve formation
Any process that activates or increases the frequency, rate or extent of endocardial cushion to mesenchymal transition involved in heart valve formation.
Identifier: GO:2000802
Synonyms: positive regulation of endocardial cushion to mesenchymal transition involved in valve formation
Parent terms: is a positive regulation of endocardial cushion to mesenchymal transition; is a regulation of endocardial cushion to mesenchymal transition involved in heart valve formation
Regulates: positively regulates endocardial cushion to mesenchymal transition involved in heart valve formation
